DRM complex
Mus musculus, Gene Ontology annotations

A transcriptional repressor complex that contains the lin-9, lin-35, lin-37, lin-52, lin-53, lin-5is involved in 4-, dpl-1 and efl-1 proteins, and is involved in cell fate specification.

Identifier: GO:0070176
Synonyms: DP/Rb/MuvB
Parent terms: is a RNA polymerase II transcription repressor complex
Aspect: cellular component
Evidence codes: IEA electronic annotation

Genes annotated directly (1):
- Lin52 (lin-52 DREAM MuvB core complex component): part of, IEA
